STXBP3 (Homo sapiens): relations recorded in curated interaction databases

STXBP3 interacts with AAGAB (IntAct/BioGRID) [PMID 26186194, 28514442, 33961781]; AGR2 (BioGRID) [PMID 30575818]; ASPH (IntAct/BioGRID) [PMID 28514442, 33961781]; ATG2A (IntAct) [PMID 31412244]; C11orf52 (BioGRID) [PMID 34079125]; CD81 (IntAct) [PMID 32900848]; CDC42 (BioGRID) [PMID 31871319]; CELA2B (BioGRID) [PMID 26186194]; CERT1 (BioGRID) [PMID 33961781]; CFTR (IntAct) [PMID 36012204]; CLPP (BioGRID) [PMID 32628020]; DIS3 (BioGRID) [PMID 22939629]; DNAJC5 (BioGRID) [PMID 33957083]; EGLN3 (BioGRID) [PMID 26972000]; EMC4 (BioGRID) [PMID 27342126]; FN1 (IntAct/BioGRID) [PMID 19738201]; GJD4 (BioGRID) [PMID 33961781]; GPR141 (IntAct/BioGRID) [PMID 28514442, 33961781]; GPRC5B (IntAct/BioGRID) [PMID 28514442]; GPRC5D (BioGRID) [PMID 33961781]; HNRNPU (IntAct/BioGRID) [PMID 30021884]; HRAS (IntAct/BioGRID) [PMID 30194290, 30639242]; ICMT (IntAct/BioGRID) [PMID 28514442, 33961781]; IL1B (BioGRID) [PMID 32597834]; INF2 (BioGRID) [PMID 33961781].
STXBP3 interacts with IPPK (IntAct/BioGRID) [PMID 28514442, 33961781]; KCNK3 (IntAct) [PMID 36012204]; KCTD10 (BioGRID) [PMID 31280863]; KDSR (BioGRID) [PMID 33961781]; KRAS (IntAct/BioGRID) [PMID 30194290, 34079125]; LAPTM5 (BioGRID) [PMID 33961781]; LGALS9 (BioGRID) [PMID 31995728]; LMBR1L (BioGRID) [PMID 31073040]; LRRK2 (IntAct) [PMID 31046837]; LYN (BioGRID) [PMID 34079125]; MARCHF1 (BioGRID) [PMID 33961781]; MTMR7 (IntAct/BioGRID) [PMID 25659891, 27880917]; NAPA (BioGRID) [PMID 33961781]; NIN (BioGRID) [PMID 28718761]; NRAS (IntAct/BioGRID) [PMID 30194290, 30639242]; NRSN1 (BioGRID) [PMID 33961781]; NTRK1 (BioGRID) [PMID 25921289]; PLEKHA4 (BioGRID) [PMID 31091453]; PLPP4 (BioGRID) [PMID 33961781]; PLPPR1 (IntAct/BioGRID) [PMID 26186194, 28514442, 33961781]; PMAIP1 (BioGRID) [PMID 32913203]; PRKCSH (BIND) [PMID 15707389]; PSMD14 (BioGRID) [PMID 30745168]; PTGES3 (BioGRID) [PMID 33961781]; RAC1 (BioGRID) [PMID 31871319].
STXBP3 interacts with RAC2 (BioGRID) [PMID 31871319]; RAC3 (BioGRID) [PMID 31871319]; RHOA (BioGRID) [PMID 31871319]; RHOB (BioGRID) [PMID 31871319, 34079125]; RHOC (BioGRID) [PMID 31871319]; RHOD (BioGRID) [PMID 31871319]; RHOF (BioGRID) [PMID 31871319]; RHOG (BioGRID) [PMID 31871319]; RHOH (BioGRID) [PMID 31871319]; RHOJ (BioGRID) [PMID 31871319]; RHOQ (BioGRID) [PMID 31871319]; RHOU (BioGRID) [PMID 31871319]; RICTOR (BioGRID) [PMID 35973513]; RNF149 (BioGRID) [PMID 33961781]; RPL3 (IntAct/BioGRID) [PMID 21988832]; RPS6KA2 (BioGRID) [PMID 31678930]; S1PR1 (BioGRID) [PMID 33961781]; SH3BGRL3 (BioGRID) [PMID 22939629]; SLC16A1 (BioGRID) [PMID 35271311]; SLC35F2 (BioGRID) [PMID 33961781]; SNAP23 (BioGRID) [PMID 12773094]; SNCA (BioGRID) [PMID 36634849]; SNTG1 (BioGRID) [PMID 12832401]; STAU1 (BioGRID) [PMID 30948266]; STRA6 (BioGRID) [PMID 33961781].
STXBP3 interacts with STX2 (BioGRID) [PMID 12773094]; STX4 (IntAct/BioGRID) [PMID 12773094, 12832401, 28514442, 29360461, 33961781, 34079125]; SYNE1 (BioGRID) [PMID 30021884]; SYNE2 (IntAct/BioGRID) [PMID 30021884]; TAS2R19 (BioGRID) [PMID 33961781]; TMEM192 (BioGRID) [PMID 33961781]; TMEM30B (IntAct/BioGRID) [PMID 28514442]; TMEM97 (IntAct/BioGRID) [PMID 26186194, 28514442, 33961781]; TRIM67 (BioGRID) [PMID 36215168]; TUBA3C (IntAct/BioGRID) [PMID 28514442, 33961781]; TUBA3D (IntAct) [PMID 28514442]; UBL4A (BioGRID) [PMID 23246001]; VAMP2 (BioGRID) [PMID 12832401]; XPO1 (BioGRID) [PMID 26673895]; ZFPL1 (BioGRID) [PMID 34079125].